spermathecal-uterine junction
Caenorhabditis elegans, WormBase anatomy annotations

A valve tissue that connects the spermatheca and the uterus of a hermaphrodite gonad.

Identifier: WBbt:0006756
Synonyms: spermatheca-uterus valve
Parent terms: is a Tissue; part of hermaphrodite gonad
Child terms with annotated genes: anterior spermathecal-uterine junction (13); posterior spermathecal-uterine junction (11)

Genes expressed here (29):
- C09F5.1 (BRICHOS domain-containing protein;BRICHOS domain-containing protein C09F5.1): WBPaper00053826
- ceh-48 (One cut domain family member): WBPaper00029055
- cog-1 (Homeobox domain-containing protein): WBPaper00056194 | enriched, WBPaper00065841
- dhhc-11 (Palmitoyltransferase): WBPaper00029055 | enriched, WBPaper00065841
- dkf-2 (Serine/threonine-protein kinase dkf-2): WBPaper00005281
- gem-4 (Nicotinic receptor-associated protein 1): WBPaper00006177
- gly-2 (Alpha-1,6-mannosylglycoprotein 6-beta-N-acetylglucosaminyltransferase): WBPaper00005377
- hsp-43 (SHSP domain-containing protein): WBPaper00004387 | enriched, WBPaper00065841
- ina-1 (Integrin alpha ina-1): WBPaper00050256
- inx-13 (Innexin): WBPaper00034741
- inx-5 (Innexin-5): WBPaper00034741
- itr-1 (Inositol 1,4,5-trisphosphate receptor itr-1): WBPaper00003693; WBPaper00004568 | enriched, WBPaper00065841
- jun-1 (BZIP domain-containing protein;Transcription factor jun-1): WBPaper00044399
- let-502 (Rho-associated protein kinase let-502): WBPaper00003517
- lim-6 (LIM/homeobox protein lim-6): WBPaper00003509 | enriched, WBPaper00065841
- lin-26 (Transcription factor lin-26): partial, WBPaper00003169 | uncertain, WBPaper00003169
- lin-3 (EGF-like domain-containing protein;Protein lin-3): WBPaper00006370
- lis-1 (Lissencephaly-1 homolog): WBPaper00004895
- mbf-1 (HTH cro/C1-type domain-containing protein): WBPaper00041419
- mnm-2 (Zinc finger protein mnm-2): WBPaper00031067 | enriched, WBPaper00065841
- nck-1 (NCK (Non-Catalytic region of tyrosine Kinase) adaptor protein family): WBPaper00038275
- nex-1 (Annexin): WBPaper00002424; WBPaper00003602 | enriched, WBPaper00065841
- nhx-3 (putative Na(+)/H(+) antiporter nhx-3): WBPaper00005421
- pes-7 (Calponin-homology (CH) domain-containing protein): uncertain, WBPaper00001752
- rig-4 (Protein sidekick homolog): WBPaper00033047
- rsef-1 (Ras and EF-hand domain-containing protein homolog): WBPaper00005281
- srp-6 (Serpin domain-containing protein): WBPaper00031025 | enriched, WBPaper00065841
- unc-32 (V-type proton ATPase 116 kDa subunit a 1): WBPaper00004842
- xnp-1 (Transcriptional regulator ATRX homolog): WBPaper00024322

Genes expressed here: WBPaper00006525 (23):
- atg-2 (Autophagy-related protein 2)
- rap-1 (Ras-related protein Rap-1)
- alg-1 (Protein argonaute-1)
- ampd-1 (AMP deaminase)
- nhr-112 (Nuclear receptor domain-containing protein)
- srd-15 (G-protein coupled receptors family 1 profile domain-containing protein)
- aldo-1 (Fructose-bisphosphate aldolase 1)
- dnj-12 (DNaJ domain (prokaryotic heat shock protein))
- hum-5 (Unconventional myosin-Id)
- vps-32.1 (Charged multivesicular body protein 4b)
- ccm-3 (Programmed cell death protein 10 homolog)
- tep-1 (TEP1-F)
- mdt-15 (Mediator of RNA polymerase II transcription subunit 15)
- T26C12.1 (2-hydroxyacyl-CoA lyase 2)
- cpsf-3 (Cleavage and polyadenylation specificity factor subunit 3)
- tbb-2 (Tubulin beta-2 chain)
- eif-6 (Eukaryotic translation initiation factor 6)
- tbc-11 (Rab GTPase-activating protein tbc-11)
- fath-1 (Fatty acid 2-hydroxylase)
- W01A11.1 (Epoxide hydrolase;Microsomal epoxide hydrolase)
- dog-1 (Helicase ATP-binding domain-containing protein)
- snx-1 (PX domain-containing protein)
- ZK632.12 (uncharacterized protein)

Genes expressed here: enriched, WBPaper00065841 (339):
F08F1.4, nhr-69, F49E12.8, chca-1, C15A11.4, ttr-34, pfn-2, F59A6.12, E04F6.8, C47D12.5, ajm-1, C10B5.3, sth-1, F47B10.5, D1086.7, nssp-41, W02D9.2, R08A2.7, pept-2, F27D9.13, spex-3, ttr-15, nhr-210, R02D5.3, srm-3,
F35E12.6, cest-4, acp-1, clec-241, fipr-29, nssp-68, linc-21, anp-1, C10A4.4, set-11, mlc-7, F27D9.7, H06I04.6, mlck-1, C14A4.7, ZK669.2, W01A8.8, T25B2.2, lec-3, C10G8.8, B0416.11, C30G7.4, Y47G7B.2, nspe-4, F56B6.6,
ZK1290.10, C01G5.5, K04G2.9, col-116, itx-1, F07G6.10, C46C2.5, C18B2.5, lim-8, djr-1.2, F43G6.4, ttr-45, Y37D8A.16, irld-30, F30A10.11, crb-3, K10C2.8, D1086.11, H01G02.1, lag-1, F09E10.1, Y25C1A.14, R11H6.4, F43C1.5, nex-3,
C48B4.8, F25B3.5, fbxa-105, ppw-1, ttr-2, F52G3.5, F19C6.8, fut-2, rhy-1, C36B1.6, nmy-1, ZK813.2, ule-1, D1086.19, ugt-4, bam-2, K08D8.6, F23F1.6, ule-4, Y71H2AM.12, ets-10, best-15, clc-1, F29B9.8, pes-23,
Y37A1A.3, C18E9.9, pgp-11, spin-1, zig-9, T28C12.6, Y45F10C.4, T24B8.4, ZK899.2, F26E4.2, D1086.10, Y66A7A.7, F18G5.6, ZK813.3, F14F7.5, itm-2, C31H2.3, R07A4.2, ZK669.5, ZK795.6, nep-14, F55D12.2, valv-1, F28H1.4, ZC412.10,
W05B10.3, ifb-1, nas-5, D2096.5, sox-2, swm-1, pak-1, lec-4, F35E12.4, pitr-6, T01B6.1, C10C5.3, C55A6.12, Y94H6A.10, C10G8.4, C04C11.1, rtkn-1, K11D12.13, F17E9.2, Y36E3A.2, T08D10.3, C08A9.10, F35A5.2, C29F9.6, C50B8.5,
ipmk-1, F17H10.2, ephx-1, nhr-170, chpf-1, C07A4.3, F30A10.14, T25D3.3, F38B2.6, D1086.18, C15F1.1, Y116F11B.17, C53C11.5, C33G8.2, C09G9.8, F27D9.12, Y39H10B.2, nlp-40, cnp-2, C06A12.3, K02E10.6, srx-134, Y73B6A.1, F49H12.7, D2007.1,
xtr-1, C06B8.7, T03D8.6, F19G12.9, F22H10.3, F14F7.7, F25H5.8, T23B3.2, shc-2, Y47G6A.15, hint-3, C27A7.3, ceh-63, let-522, F54F7.9, npr-16, tth-1, C46A5.1, abf-2, F53A9.6, spp-25, Y51H7C.1, dhs-21, snb-2, abts-2,
F56C9.8, C04G2.10, lec-12, C10C5.4, lips-16, fln-1, ZC513.7, Y37A1A.4, C54F6.5, C02H6.3, tag-343, C48E7.1, gpn-1, Y45F10C.2, M02D8.2, tag-120, rnh-1.3, F49E2.2, sto-1, C09F9.7, pqn-89, ttr-51, C16B8.3, vab-23, tmed-13,
lec-1, F43D2.6, gtnt-40, Y37D8A.19, D2096.13, F25B3.4, F54F7.14, F31D5.1, F15D4.5, nac-2, pals-27, ule-2, W03G11.2, F53A2.10, K09A9.8, mboa-3, F55C10.5, clc-15, T19E7.6, F17E9.3, K10C2.14, pugs-6, cpi-1, F19B2.5, clh-1,
ugt-49, C17G1.5, ugt-24, F58D5.2, D1086.6, F55D12.5, C30B5.6, K02B7.3, C02F12.5, stha-3, pals-34, C10A4.9, Y57G11C.1143, Y57E12B.10, mlc-4, C51E3.6, F36G3.1, C36E6.8, pals-26, nep-4, F15A8.1, K07A1.13, scl-18, fkh-6, H09G03.1,
C17H12.11, D1046.4, pals-31, F53H4.2, C41G11.1, dct-6, tyr-2, B0353.1, K11H12.6, flor-1, linc-19, pin-2, cal-5, nhr-76, F10E9.12, nccd-1, C08F11.12, K10C2.7, pes-8, C05D12.2, C04E6.12, ttr-14, unc-105, rnh-1.1, K07A1.6,
ttr-3, H29C22.1, C39B10.3, K02G10.15, T14A8.2, F54D1.6, ifa-4, ugt-31, nmgp-1, ule-5, moc-5, K12D9.1, F54F7.3, clec-97, Y113G7B.14, Y106G6D.8, ZK930.2, dyf-7, anr-32, linc-41, F09C8.1, Y73B6A.16, C50B8.6, ttr-8, dbd-10,
mlp-1, F47E1.4, rnp-9, pat-12, F19G12.10, ttr-32, fln-2, Y79H2A.2, Y51H7C.13, dgn-1, F22B5.6, dlg-1, F30A10.13, nas-4

Further genes annotated to more specific terms (12):
- let-7 (ncRNA)
- lin-4 (ncRNA)
- mir-240 (ncRNA)
- mir-243 (ncRNA)
- mir-246 (ncRNA)
- mir-259 (ncRNA)
- mir-53 (ncRNA)
- mir-71 (ncRNA)
- mir-786 (ncRNA)
- mir-83 (ncRNA)
- mir-84 (ncRNA)
- tat-6 (Phospholipid-transporting ATPase)
